Organism: Homo sapiens
Source: Enrichr library Rare Diseases GeneRIF Gene Lists
Set type: genes associated with a disease
Resource: https://www.ncbi.nlm.nih.gov/gene/about-generif

Genes (9):
AGK ANO10 GFER IARS2 MT-CO1 MT-CO2 MT-CO3 POLG TIMM22

Gene set: Myopathy mitochondrial cataract
